positive regulation of triglyceride biosynthetic process
Sus scrofa, Gene Ontology annotations

Any process that increases the rate, frequency, or extent of triglyceride biosynthesis. Triglyceride biosynthesis is the collection of chemical reactions and pathways resulting in the formation of triglyceride, any triester of glycerol.

Identifier: GO:0010867
Synonyms: positive regulation of triacylglycerol biosynthetic process
Parent terms: is a regulation of triglyceride biosynthetic process; is a positive regulation of lipid biosynthetic process; is a positive regulation of triglyceride metabolic process
Regulates: positively regulates triglyceride biosynthetic process
Aspect: biological process
Evidence codes: IEA electronic annotation; ISS sequence or structural similarity

Genes annotated directly (1):
- SREBF1 (sterol regulatory element binding transcription factor 1): involved in, IEA; ISS

Genes annotated directly: involved in, IEA (6):
SCARB1 CNEP1R1 CTDNEP1 SLC27A1 NR1H3 KAT5
